# slime layer

Organism: Pseudomonas aeruginosa PAO1
Source: Gene Ontology annotations
Aspect: cellular component
Evidence codes: IMP mutant phenotype

A slime layer is an easily removed, diffuse, unorganized layer of extracellular material that surrounds a cell. Specifically this consists mostly of exopolysaccharides, glycoproteins, and glycolipids.

Genes annotated directly (1):
- pslD (biofilm formation protein PslD): located in, IMP PMID:16598021

Identifier: GO:0030114
Parent terms: is a glycocalyx
